# apnea

Organism: Homo sapiens
Source: Harmonizome dataset HPO Gene-Disease Associations
Set type: phenotype
Association: gene-phenotype associations by mapping disease genes to disease phenotypes
Measurement: association by data aggregation

Lack of breathing with no movement of the respiratory muscles and no exchange of air in the lungs. This term refers to a disposition to have recurrent episodes of apnea rather than to a single event. (Human Phenotype Ontology, HP_0002104)

Genes (126):
TCTN1 GLRA1 CC2D2A AHDC1 AIP RPS6KA3 ATP5F1A DNA2 TCTN2 MT-TH SNRPN B9D1 TCIRG1 D2HGDH ALPL MT-CO3 ZC4H2 CTSD OFD1 TMEM216 CSPP1 CISD2 TECPR2 RAI1 TMEM67
SOD1 SLC6A5 PRNP FBP1 KAT6B MT-TS2 BRAT1 ARL13B LIAS MT-ND4 BUB3 SNX10 PCCA CEP57 TSPYL1 CREBBP PHOX2B PSAP NEB CEP290 IDS GNE FGFR3 SKI DPAGT1
MT-CO2 ASCL1 SCN4A FGFR2 WFS1 MT-TW FBN1 HSPD1 COL3A1 MT-TF AMER1 CLCN7 MT-TS1 NFIX TCF4 CEP41 PCK1 MT-ND5 TMEM138 TNFSF11 MKS1 HRAS GLUL IDUA ZNF423
CPT2 MECP2 SH3BP2 TRPV4 LIFR ABCA3 SLC52A2 CHAT TMEM237 PLCB4 PDHA1 GBA1 RPGRIP1L TMEM231 MT-CO1 RUNX2 RARS2 MAGEL2 KIF7 AHI1 MT-ND6 MT-TQ SFTPB MT-TL1 EPOR
NDN TNXB ABCD3 SOX9 DST NPHP1 SLC52A3 CPLANE1 ADAMTSL2 PEX13 PCCB INPP5E RET ACADSB BTD BUB1B BCHE PDE6D TWIST1 PEX5 BUB1 MT-ND1 HSPG2 TCTN3 CRYAB
GNAI3

Link: http://compbio.charite.de/hpoweb/showterm?id=HP:0002104
